Organism: Caenorhabditis elegans
Source: WormEnrichr library GO Biological Process GeneRIF
Set type: genes linked to the term through PubMed papers that mention both

Genes (10):
- cytb-5.1 (Cytochrome b5)
- cytb-5.2 (Cytochrome b5 heme-binding domain-containing protein)
- daf-16 (Forkhead box protein O)
- fat-1 (Omega-3 fatty acid desaturase fat-1)
- hpo-19 (NADH-cytochrome b5 reductase)
- mdt-15 (Mediator of RNA polymerase II transcription subunit 15)
- nape-1 (N-acyl-phosphatidylethanolamine-hydrolyzing phospholipase D 1)
- npr-19 (G-protein coupled receptors family 1 profile domain-containing protein)
- npr-32 (G-protein coupled receptors family 1 profile domain-containing protein)
- scp-1 (Sterol regulatory element-binding protein cleavage-activating protein;WD_REPEATS_REGION domain-containing protein)

Set: unsaturated fatty acid metabolic process (GO:0033559)
